positive regulation of blood vessel endothelial cell migration
Canis lupus familiaris, Gene Ontology annotations

Any process that activates or increases the frequency, rate or extent of the migration of the endothelial cells of blood vessels.

Identifier: GO:0043536
Synonyms: up regulation of blood vessel endothelial cell migration; up-regulation of blood vessel endothelial cell migration; upregulation of blood vessel endothelial cell migration
Parent terms: is a positive regulation of endothelial cell migration; is a regulation of blood vessel endothelial cell migration
Regulates: positively regulates blood vessel endothelial cell migration
Child terms with annotated genes: positive regulation of cell migration involved in sprouting angiogenesis (13)
Aspect: biological process
Evidence codes: IBA biological aspect of ancestor; IEA electronic annotation; ISS sequence or structural similarity

Genes annotated directly (4):
- AKT3 (AKT serine/threonine kinase 3): involved in, IBA; IEA
- PDGFB (platelet derived growth factor subunit B): involved in, ISS
- TGFB1 (transforming growth factor beta 1): involved in, IEA; ISS
- VEGFA (vascular endothelial growth factor A): involved in, ISS

Genes annotated directly: involved in, IEA (12):
ANGPT1, ANGPT4, GATA2, HIF1A, HMGB1, P2RX4, PDPK1, PLCG1, PRKD2, SP1, STAT5A, THBS1

Further genes annotated to more specific terms (10):
FGFBP1, RHOJ, ABL1, HMOX1, PIK3C2A, GREM1, FOXC2, ANXA1, SRPX2, TGFBR3
